Organism: Macaca mulatta
Source: Gene Ontology annotations
Aspect: biological process
Evidence codes: IEA electronic annotation

Genes annotated directly (1):
- BCL11B (BCL11 transcription factor B): involved in, IEA

Further genes annotated to more specific terms (3):
GAS6, JAM2, JAM3

GO term: hematopoietic stem cell migration
The orderly movement of a hematopoietic stem cell from one site to another. A hematopoietic stem cell is a cell from which all cells of the lymphoid and myeloid lineages develop, including blood cells and cells of the immune system.
Identifier: GO:0035701
Synonyms: hemopoietic stem cell migration
Parent terms: is a cell migration
Child terms with annotated genes: hematopoietic stem cell migration to bone marrow (3)
